microRNA set: Arhgap32
Species: Mus musculus
Database: miEAA, NPInter mature

microRNAs (2):
mmu-miR-346-5p, mmu-miR-433-3p
